General Paralysis
Homo sapiens, DisGeNET, all sources

UMLS: C0205858
Class: Disease or Syndrome

Score below 0.1, mostly text-mined (12):
- SCN8A (sodium voltage-gated channel alpha subunit 8)
- FUS (FUS DNA/RNA binding protein)
- SOD1 (superoxide dismutase 1)
- TARDBP (TAR DNA binding protein)
- APP (amyloid beta precursor protein)
- CD86 (CD86 molecule)
- ATN1 (atrophin 1)
- IRF3 (interferon regulatory factor 3)
- IRF7 (interferon regulatory factor 7)
- TNF (tumor necrosis factor)
- DYSF (dysferlin)
- CXCL13 (C-X-C motif chemokine ligand 13)
